Organism: Saccharomyces cerevisiae S288C
Source: Saccharomyces Genome Database phenotype annotations

Genes whose perturbation gives this phenotype (1):
- FAR1 (cyclin-dependent protein serine/threonine kinase inhibiting protein FAR1): overexpression, classical genetics PMID:21964263

Phenotype: oxidative stress resistance: increased (ethanol | hydrogen peroxide)
Parent terms: is a oxidative stress resistance: increased
